Organism: Homo sapiens
Source: DISEASES (Jensen lab), knowledge channel; confidence from 1 to 5

Genes annotated directly (3):
- COL4A5 (collagen type IV alpha 5 chain): confidence 5, MedlinePlus | confidence 4, UniProtKB-KW
- COL4A3 (collagen type IV alpha 3 chain): confidence 5, MedlinePlus | confidence 4, UniProtKB-KW
- COL4A4 (collagen type IV alpha 4 chain): confidence 5, MedlinePlus | confidence 4, UniProtKB-KW

Genes annotated directly: confidence 4, UniProtKB-KW (4):
- ACSL4 (acyl-CoA synthetase long chain family member 4)
- AMMECR1 (AMMECR nuclear protein 1)
- KCNE5 (potassium voltage-gated channel subfamily E regulatory subunit 5)
- MYH9 (myosin heavy chain 9)

Term: Alport syndrome
A syndrome disease that is characterized by glomerulonephritis, end-stage kidney disease, and hearing loss.
Identifier: DOID:10983
Synonyms: Alport's syndrome; congenital hereditary hematuria; DISEASE OF GLOMERULAR BASEMENT MEMBRANE; familial nephritis; hematuria nephropathy deafness syndrome; hematuric hereditary nephritis
Parent terms: is a monogenic disease; is a nephritis; is a syndrome; is a collagen disease; is a Urogenital Abnormalities
